# Zinc finger, MYM-type

Organism: Homo sapiens
Source: Harmonizome dataset InterPro Predicted Protein Domain Annotations
Set type: protein domain
Association: protein-protein domain associations by sequence similarity to domain signatures
Measurement: association by computational motif search

Genes (7):
- ZMYM3 (zinc finger MYM-type containing 3)
- ZMYM5 (zinc finger MYM-type containing 5)
- PHC1 (polyhomeotic homolog 1)
- ZMYM6 (zinc finger MYM-type containing 6)
- ZMYM1 (zinc finger MYM-type containing 1)
- ZMYM2 (zinc finger MYM-type containing 2)
- ZMYM4 (zinc finger MYM-type containing 4)

Link: https://www.ebi.ac.uk/interpro/entry/IPR010507
